Organism: Mus musculus
Source: miEAA, miRTarBase mature

microRNAs (2):
- mmu-miR-34b-5p
- mmu-miR-324-3p

microRNA set: Tmem131
